PSG6 (Homo sapiens): relations recorded in curated interaction databases

PSG6 interacts with NEK4 (IntAct/BioGRID) [PMID 25798074]; PSG1 (BioGRID) [PMID 26186194].